NEU4 (Homo sapiens): relations recorded in curated interaction databases

NEU4 interacts with AIP (IntAct/BioGRID) [PMID 28514442, 33961781]; AP2B1 (IntAct/BioGRID) [PMID 25416956, 32296183]; CFTR (IntAct) [PMID 35156780]; CYSRT1 (IntAct/BioGRID) [PMID 32296183]; GCA (IntAct/BioGRID) [PMID 28514442, 33961781]; GID4 (IntAct/BioGRID) [PMID 28514442, 33961781]; HSPD1 (IntAct/BioGRID) [PMID 28514442, 33961781]; IFI30 (IntAct/BioGRID) [PMID 28514442, 33961781]; KRTAP12-1 (IntAct/BioGRID) [PMID 32296183]; KRTAP15-1 (IntAct/BioGRID) [PMID 32296183]; KRTAP19-7 (IntAct/BioGRID) [PMID 32296183]; KRTAP6-2 (IntAct/BioGRID) [PMID 32296183]; LONP1 (IntAct/BioGRID) [PMID 28514442, 33961781]; MAEA (BioGRID) [PMID 33961781]; MDFI (IntAct/BioGRID) [PMID 10688190, 19060904, 19447967, 21516116, 25416956]; PLSCR1 (IntAct/BioGRID/HPRD) [PMID 16189514]; PSMA3 (BioGRID) [PMID 25416956]; RBPMS (IntAct/BioGRID/HPRD) [PMID 16189514, 25416956]; RHOXF2 (IntAct/BioGRID/HPRD) [PMID 10688190, 16189514, 19447967, 25416956]; RPUSD2 (IntAct/BioGRID) [PMID 28514442, 33961781]; SUGT1 (IntAct/BioGRID) [PMID 28514442, 33961781]; TCF4 (IntAct/BioGRID) [PMID 25416956]; TRIP6 (IntAct/BioGRID) [PMID 21516116, 25416956]; UBAP1 (BioGRID) [PMID 33961781]; WDR26 (BioGRID) [PMID 33961781].
NEU4 interacts with ZMYND19 (IntAct/BioGRID) [PMID 28514442, 33961781]; ZPR1 (IntAct/BioGRID) [PMID 28514442, 33961781].